methylglyoxal synthase activity
Sus scrofa, Gene Ontology annotations

Catalysis of the reaction: glycerone phosphate = methylglyoxal + phosphate.

Identifier: GO:0008929
Parent terms: is a carbon-oxygen lyase activity, acting on phosphates
Aspect: molecular function
Evidence codes: IEA electronic annotation; ISS sequence or structural similarity

Genes annotated directly (1):
- TPI1 (triosephosphate isomerase 1): enables, IEA; ISS
